hyp7(WBbt:0004153)
Caenorhabditis elegans, WormEnrichr library Anatomic Associations WormBase 2018

Set type: genes associated with an anatomical structure

Genes (21):
alx-1, chw-1, cki-2, daf-12, ddb-1, ect-2, eff-1, egl-17, egl-18, eor-1, eor-2, eps-8, let-765, lin-12, lin-36, plx-1, sel-2, smp-1, sur-2, vang-1, vav-1
